# thromboxane A2 receptor activity

Organism: Xenopus tropicalis
Source: Gene Ontology annotations
Aspect: molecular function
Evidence codes: IBA biological aspect of ancestor

Combining with thromboxane A2 (TXA(2)) and transmitting the signal across the membrane to activate an associated G-protein.

Genes annotated directly (1):
- tbxa2r (thromboxane A2 receptor): enables, IBA

Identifier: GO:0004961
Synonyms: TXA(2) receptor activity; TXA2 receptor activity
Parent terms: is a thromboxane receptor activity
